# regulation of epithelial cell migration

Organism: Mus musculus
Source: Gene Ontology annotations
Aspect: biological process
Evidence codes: IEA electronic annotation; IMP mutant phenotype; ISO sequence orthology; ISS sequence or structural similarity

Any process that modulates the frequency, rate or extent of epithelial cell migration.

Genes annotated directly (6):
- Macf1 (microtubule-actin crosslinking factor 1): involved in, IMP PMID:18854161; IMP PMID:21295697
- Sash1 (SAM and SH3 domain containing 1): involved in, ISO
- Src (src proto-oncogene, non-receptor tyrosine kinase): involved in, IEA; ISO
- Coro1c (coronin, actin binding protein 1C): involved in, IEA; ISO
- Arsb (arylsulfatase B): involved in, ISS; ISO
- Ptk2 (PTK2 protein tyrosine kinase 2): involved in, ISO

Further genes annotated to more specific terms (68):
Pfn1, Prkce, Sdc2, Vil1, Rreb1, Gab2, Tacr1, Iqsec1, Tgfbr3, Capn7, Fgf10, Rtn4, Insl3, Sema3a, Hdac6, Arf6, Map4k4, Has2, Clasp2, Adam9, Ccr6, Glipr2, Plcg2, Rab11a, Tac1,
Tgfb2, Itga3, Dab2ip, Epb41l5, Ppm1f, Fgf7, Adipor1, Mtor, Scrib, Ctsh, Hbegf, Jun, Itga2, Dusp10, Ptprg, Clasp1, Dock1, Bmpr2, Ifng, Mmp9, Pfn2, Il4, Tacstd2, Serpine1, Ptprr,
Evl, Mcc, Ptpn23, Marveld3, Epb41l4b, Mapre2, Aqp1, Sox9, Tgfbr2, Enpp2, Dock5, Rab25, Eppk1, Cd63, Hif1a, Pten, Vim, Plcg1

Identifier: GO:0010632
Parent terms: is a regulation of cell migration; is a regulation of multicellular organismal process
Regulates: regulates epithelial cell migration
Child terms with annotated genes: negative regulation of epithelial cell migration (18); positive regulation of epithelial cell migration (53); regulation of keratinocyte migration (15)
